# MMP10

Organism: Homo sapiens
Source: miEAA, miRTarBase mature

microRNAs (2):
- hsa-miR-203a-3p
- hsa-miR-26b-5p
